# Class-switched memory B cell, Peripheral blood

Organism: Homo sapiens
Source: CellMarker 2.0
Tissue: Peripheral blood
Condition: normal

Marker genes (3):
- IgD: experiment (PMID 27780620)
- CD27 (CD27 molecule): experiment (PMID 27780620)
- CD19 (CD19 molecule): experiment (PMID 27780620)

Cell Ontology: CL:0000972
Papers: Variations of B cell subpopulations in peripheral blood of healthy Mexican population according to age: Relevance for diagnosis of primary immunodeficiencies. Allergologia et immunopathologia 2016 (PMID 27780620)
